# TG(18:1(9Z)/20:3n6/18:3(6Z,9Z,12Z))

Organism: Homo sapiens
Source: Harmonizome dataset HMDB Metabolites of Enzymes
Set type: metabolite
Association: protein-metabolite associations by manual literature curation
Measurement: association by literature curation

Genes (34):
- LIPE (lipase E, hormone sensitive type)
- PLB1 (phospholipase B1)
- APOA4 (apolipoprotein A4)
- CD36 (CD36 molecule (CD36 blood group))
- CES1 (carboxylesterase 1)
- DGAT1 (diacylglycerol O-acyltransferase 1)
- LPL (lipoprotein lipase)
- SLC27A1 (solute carrier family 27 member 1)
- PNLIP (pancreatic lipase)
- PNPLA3 (patatin like domain 3, 1-acylglycerol-3-phosphate O-acyltransferase)
- MOGAT3 (monoacylglycerol O-acyltransferase 3)
- APOE (apolipoprotein E)
- APOB (apolipoprotein B)
- PNPLA4 (patatin like domain 4, phospholipase and triacylglycerol lipase)
- CETP (cholesteryl ester transfer protein)
- APOA5 (apolipoprotein A5)
- MGLL (monoglyceride lipase)
- PNLIPRP2 (pancreatic lipase related protein 2 (gene/pseudogene))
- MOGAT2 (monoacylglycerol O-acyltransferase 2)
- LIPC (lipase C, hepatic type)
- DGAT2 (diacylglycerol O-acyltransferase 2)
- APOC3 (apolipoprotein C3)
- APOA1 (apolipoprotein A1)
- MOGAT1 (monoacylglycerol O-acyltransferase 1)
- PNLIPRP1 (pancreatic lipase related protein 1)
- P4HB (prolyl 4-hydroxylase subunit beta)
- LIPG (lipase G, endothelial type)
- CPT1A (carnitine palmitoyltransferase 1A)
- LIPA (lipase A, lysosomal acid type)
- CPT1B (carnitine palmitoyltransferase 1B)
- MTTP (microsomal triglyceride transfer protein)
- LIPF (lipase F, gastric type)
- CPT2 (carnitine palmitoyltransferase 2)
- CEL (carboxyl ester lipase)

Link: http://www.hmdb.ca/metabolites/HMDB50067
